Organism: Rattus norvegicus
Source: Rat Genome Database disease ontology annotations
Evidence codes: IEP expression pattern; ISO sequence orthology

Genes annotated directly (14):
- Atp7a (ATPase copper transporting alpha): ISO from ClinVar PMID:18414213
- Cars1 (cysteinyl-tRNA synthetase 1): ISO from ClinVar PMID:25741868
- Cbs (cystathionine beta synthase): ISO from CTD PMID:16709328
- Col17a1 (collagen type XVII alpha 1 chain): ISO from ClinVar PMID:25741868
- Col7a1 (collagen type VII alpha 1 chain): ISO from ClinVar PMID:16971478
- Kras (KRAS proto-oncogene, GTPase): ISO from ClinVar PMID:16474404
- Lrba (LPS responsive beige-like anchor protein): ISO from ClinVar PMID:25741868
- Mthfr (methylenetetrahydrofolate reductase): ISO from CTD PMID:16709328
- Mtr (5-methyltetrahydrofolate-homocysteine methyltransferase): ISO from CTD PMID:16709328
- Nefl (neurofilament light chain): IEP PMID:1908892
- Nefm (neurofilament medium chain): IEP PMID:1908892
- Notch2 (notch receptor 2): ISO from ClinVar
- Pura (purine rich element binding protein A): ISO from ClinVar PMID:25741868
- Surf1 (SURF1, cytochrome c oxidase assembly factor): ISO from ClinVar PMID:17576681

Further genes annotated to more specific terms (225):
Cnnm2, Grin2a, Cox4i1, Slc34a3, Tf, Maoa, Cfl1, Avp, Mb, Dhfr, App, Pycard, Ngf, Enpp1, Il1b, Qprt, Ireb2, Zeb2, Mmadhc, Dnmt3l, Ece1, Bche, Cyp4a2, Btg1, Tenm4,
Map1lc3b, Pten, Nr4a2, Tmprss6, Serpina1, Col1a1, Ptgs2, Arx, Slfn14, Cxcl3, Slc39a4, Calr, Snrnp200, Ctns, Crp, Gria1, Gldc, Hcfc1, Gnb2, Alpl, Cyp2r1, Tbce, Lrp2, Atp6v0a4, F8,
Per3, F12, Trpm7, Mmachc, Ednra, Parp1, Hlcs, Cd40, Ramp2, Oxt, Casp1, Fut2, Oxtr, Srebf2, Retn, F2, Cat, Cyp1a2, Aire, Cp, Slc19a2, Apoa1, Gsr, Wdr72, Cdk13,
Tfrc, Prdx1, Slc34a1, Vdr<em2Thka>, Ptpn11, Tsen54, Apob, Cryba1, Cyp27b1<em1Thka>, Icam1, Gc, Fbn1, Vcam1, Nppb, Gnmt, Slc30a2, Dyrk1a, Sox5, Ca14, Amn, Cyp2c11, Mtrr, Vdr<em1Thka>, Baat, Clcn5,
Col1a2, Hmgcr, Cubn, G6pd, Apoe, Cyp26a1, Cxcl6, Fos, Gpx1, Tgm1, Tkt, Trpm6, Mpo, C1qa, Cd40lg, Bdnf, Gfap, Bco1, Ercc6, Tnf, Pkhd1, Insig2, Lipc, mt-Cytb, Acsl1,
Il6, Slc39a13, Pla2g6, Ccn6, Nsf, Lrat, Kat5, Polg, Ocrl, Cyp24a1, Rbp4, Cyp27b1, Ccs, Krtap10-1, Fn1, Abcd4, Cyp3a2, Cblif, Igf1, Dgat1, Mmp9, Cth, Phex, Hfe, Gatm,
Unc93b1, Tars2, Rragd, Slc30a3, Cyp19a1, Cxcl1, Vdr, Bmp4, Dnmt1, Bglap, Cldn16, Timp1, Gpx3, Cyp1a1, Pth1r, Atp1a1, Mybpc3, Cst3, Ttpa, Nphs1, Des, Fah, Insr, Dhcr7, Rnu6atac,
Tln1, Ugt1a1, Cldn19, Egf, Fxyd2, Fgf23, Nadsyn1, Fam20c, Hp, Pon1, Slc4a1, Ahcy, Sod1, Ccl2, Srd5a3, Mepe, Dmp1, Alb, Echs1, Slc11a2, Itga2, Sult2a1, Ca2, Mbd2, Pth,
Slc46a1, Hamp, Nphs2, Abcb11, Ldlr, Agt, Thap11, F7, F10, Btd, Casr, Atp1a2, Lmbrd1, Tdo2, Grin2b, Adm, Pomc, Dstyk, Si, Cyp2c6, Gip, Tcn2, Sod2, Agxt, Sqstm1

Disease: Malnutrition
An imbalanced nutritional status resulting from insufficient intake of nutrients to meet normal physiological requirement.
Identifier: DOID:9005695
Synonyms: Malnourishment; Nutritional Deficiency; Undernutrition
Parent terms: is a nutrition disease
Child terms with annotated genes: nutritional deficiency disease (214); Fetal Nutrition Disorders (6); Starvation (13)
